# fusion of sperm to egg plasma membrane involved in single fertilization

Organism: Danio rerio
Source: Gene Ontology annotations
Aspect: biological process
Evidence codes: IBA biological aspect of ancestor; IDA direct assay; IEA electronic annotation

The binding and fusion of a sperm, with the plasma membrane of the oocyte as part of the process of single fertilization. In sperm with flagella, binding occurs at the posterior (post-acrosomal) region of the sperm head.

Genes annotated directly (3):
- izumo1 (izumo sperm-egg fusion 1): involved in, IEA; IBA
- bncr (bouncer): involved in, IDA PMID:30190407; IEA
- spaca6 (sperm acrosome associated 6): involved in, IEA

Identifier: GO:0007342
Parent terms: is a cellular process involved in reproduction in multicellular organism; part of single fertilization
